testicular vein
Homo sapiens, Harmonizome dataset TISSUES Text-mining Tissue Protein Expression Evidence Scores

Either of the testicular veins. (BRENDA Tissue and Enzyme Source Ontology, BTO_0002678)

Set type: tissue
Association: protein-tissue associations from automated text-mining of biomedical literature
Measurement: association by text-mining

Genes (36):
SEPTIN2, GNRH1, HSD3B1, RBM15, CYTIP, STS, STK10, TAC3, SHBG, REN, HSD17B1P1, CAND2, NDUFB9, AFP, NOS2, NAA10, POMC, SALL4, MLXIPL, LDHC, LAX1, HIF1A, GPX5, GPX4, CYP11B2,
AMH, GPX1, CASP9, LDHA, SOD2, TRPC6, INHA, MRAP, TRH, ALB, CASP8
